# intracellular pH reduction (GO:0051452)

Organism: Caenorhabditis elegans
Source: WormEnrichr library GO Biological Process AutoRIF
Set type: genes linked to the term through PubMed papers that mention both

Genes (52):
- unc-43 (Calcium/calmodulin-dependent protein kinase II association-domain domain-containing protein;Calcium/calmodulin-dependent protein kinase type II)
- got-2.1 (Aspartate aminotransferase)
- atg-13 (Autophagy-related protein 13 homolog)
- bec-1 (Beclin homolog)
- arf-6 (ADP-ribosylation factor 6)
- prmt-1 (Protein arginine N-methyltransferase 1)
- drp-1 (Dynamin-1-like protein drp-1)
- xol-1 (XO lethal protein 1)
- elt-2 (Transcription factor elt-2)
- lgg-1 (Protein lgg-1)
- tra-3 (Calpain-5)
- egl-1 (Programmed cell death activator egl-1)
- rab-7 (Ras-related protein Rab-7a)
- ifb-2 (Intermediate filament protein ifb-2)
- lmp-2 (Lysosome-associated membrane glycoprotein 5)
- clp-9 (Calpain catalytic domain-containing protein;RanBP2-type domain-containing protein)
- ero-1 (Endoplasmic oxidoreductin;Endoplasmic reticulum oxidoreductin-1)
- jmjd-3.1 (JmjC domain-containing protein;Lysine-specific demethylase jmjd-3.1)
- eva-1 (Protein eva-1;SUEL-type lectin domain-containing protein)
- cep-1 (Transcription factor cep-1)
- fath-1 (Fatty acid 2-hydroxylase)
- madd-3 (Protein kinase domain-containing protein;putative dual specificity protein kinase madd-3)
- jmjd-1.2 (JmjC domain-containing protein;Lysine-specific demethylase 7 homolog)
- skn-1 (BZIP domain-containing protein;Protein skinhead-1)
- madd-4 (Protein madd-4)
- cct-7 (T-complex protein 1 subunit eta)
- gsr-1 (Glutathione reductase, mitochondrial)
- rpn-10 (26S proteasome non-ATPase regulatory subunit 4)
- hsp-16.49 (Heat shock protein Hsp-16.48/Hsp-16.49)
- gst-4 (Glutathione S-transferase 4)
- klp-7 (Kinesin-like protein)
- cct-5 (T-complex protein 1 subunit epsilon)
- daf-28 (uncharacterized protein)
- miro-1 (Mitochondrial Rho GTPase 1)
- cup-5 (Polycystin cation channel PKD1/PKD2 domain-containing protein)
- unc-40 (Netrin receptor unc-40)
- F46C5.9 (WD_REPEATS_REGION domain-containing protein)
- gcs-1 (Glutamate--cysteine ligase)
- asp-4 (Aspartic protease 4)
- daf-4 (Cell surface receptor daf-4;Serine/threonine-protein kinase receptor;receptor protein serine/threonine kinase)
- daf-16 (Forkhead box protein O)
- act-5 (Actin)
- egl-19 (Voltage-dependent L-type calcium channel subunit alpha)
- mev-1 (Succinate dehydrogenase cytochrome b560 subunit, mitochondrial)
- sma-6 (Serine/threonine-protein kinase receptor sma-6)
- atg-16.2 (Autophagic-related protein 16.2)
- daf-7 (Dauer larva development regulatory growth factor daf-7)
- aak-1 (5'-AMP-activated protein kinase catalytic subunit alpha-1)
- hsp-16.1 (Heat shock protein Hsp-16.1/Hsp-16.11)
- scav-3 (Sensory neuron membrane protein 2)
- mec-4 (Degenerin mec-4)
- aak-2 (5'-AMP-activated protein kinase catalytic subunit alpha-2)
